# Nfkb1 (nuclear factor of kappa light polypeptide gene enhancer in B cells 1, p105)

Organism: Mus musculus
Source: TFLink, small-scale evidence

Targets (246):
- -: chromatin immunoprecipitation assay, inferred by curator [GTRD, TRED]; PMID 27924024, 17202159
- Acp5: chromatin immunoprecipitation assay, inferred by curator [GTRD, TRED]; PMID 27924024, 17202159
- Acta2: inferred by curator [TRED]; PMID 17202159
- Acvr1: inferred by curator [TRRUST]; PMID 29087512, 19657147
- Adipoq: inferred by curator [TRRUST]; PMID 29087512, 19013780
- Adora1: inferred by curator [TRRUST]; PMID 17350174, 29087512, 17869311
- Adora2a: inferred by curator [TRRUST]; PMID 29087512, 17869311
- Adora2b (adenosine A2b receptor): chromatin immunoprecipitation assay, inferred by curator [GTRD, TRRUST]; PMID 29087512, 27924024, 22767505
- Ager: inferred by curator [TRRUST]; PMID 19129693, 29087512
- Agt: inferred by curator [TRRUST]; PMID 29087512, 19193728
- Ahrr: inferred by curator [TRED]; PMID 17202159
- Akt1: inferred by curator [TRED, TRRUST]; PMID 17202159, 29087512, 12052823
- Aldh3a1: inferred by curator [TRRUST]; PMID 10591537, 29087512
- Alox5: inferred by curator [TRRUST]; PMID 23720274, 29087512
- Amh: inferred by curator [TRRUST]; PMID 12917325, 29087512
- Ankrd2: inferred by curator [TRRUST]; PMID 29087512, 20442316
- Apoa1: inferred by curator [TRED]; PMID 17202159
- Apoc3: inferred by curator [TRED]; PMID 17202159
- Apoe: inferred by curator [TRRUST]; PMID 18467438, 17553793, 29087512, 15181251
- Aqp5: inferred by curator [TRRUST]; PMID 20522648, 29087512
- Atp12a: inferred by curator [TRED, TRRUST]; PMID 12372765, 17202159, 29087512
- Banp: inferred by curator [TRRUST]; PMID 18981184, 29087512
- Bcl2: inferred by curator [TRRUST]; PMID 21813505, 29087512, 15934930, 11567031
- Bcl2a1a: inferred by curator [TRRUST]; PMID 11880364, 29087512, 12665576, 19343319
- Bcl2a1d: inferred by curator [TRRUST]; PMID 11880364, 29087512, 12665576, 19343319; inferred by curator [TRRUST]; PMID 11880364, 29087512, 12665576, 19343319
- Bcl2l1 (BCL2-like 1): chromatin immunoprecipitation assay, inferred by curator [GTRD, TRRUST]; PMID 10987817, 24675460, 18056349, 27924024, 10585435, 29087512
- Bik: inferred by curator [TRED]; PMID 17202159
- Bin1: chromatin immunoprecipitation assay, inferred by curator [GTRD, TRRUST]; PMID 27924024, 29087512, 10036185
- Birc2: inferred by curator [TRRUST]; PMID 29087512, 18056349
- Birc3: inferred by curator [TRRUST]; PMID 11880364, 11517251, 19343319, 18056349, 29087512
- Birc5: chromatin immunoprecipitation assay, inferred by curator [GTRD, TRED, TRRUST]; PMID 17202159, 27924024, 29087512, 15729715
- Blk: inferred by curator [TRED]; PMID 17202159
- Bmp2: inferred by curator [TRRUST]; PMID 16835229, 29087512
- Bmpr2 (bone morphogenetic protein receptor type 2): inferred by curator [TRRUST]; PMID 12759356, 29087512
- Brca1: inferred by curator [TRED]; PMID 17202159
- Btk: inferred by curator [TRRUST]; PMID 29087512, 18292289
- Cacna1e: inferred by curator [TRED]; PMID 17202159
- Ccl12: inferred by curator [TRRUST]; PMID 16730843, 29087512, 12218154, 17452470
- Ccl2: inferred by curator [TRRUST]; PMID 9439980, 18795166, 10636866, 23583295, 17954363, 9042660 and 4 more
- Ccl20: inferred by curator [TRRUST]; PMID 19303953, 29087512, 22240809, 11581170
- Ccl22: inferred by curator [TRRUST]; PMID 29087512, 11352815
- Ccl3: chromatin immunoprecipitation assay, inferred by curator [GTRD, TRED]; PMID 27924024, 17202159
- Ccl5: chromatin immunoprecipitation assay, inferred by curator [GTRD, TRED, TRRUST]; PMID 18502824, 12243350, 10926836, 27924024, 16707500, 17202159 and 1 more
- Ccl9: chromatin immunoprecipitation assay, inferred by curator [GTRD, TRRUST]; PMID 29087512, 18772140, 27924024
- Ccnd1: inferred by curator [TRED, TRRUST]; PMID 16357145, 10409765, 23037503, 23172667, 10464245, 23813870 and 3 more
- Ccnd3: inferred by curator [TRED, TRRUST]; PMID 17202159, 8661116, 29087512
- Cd38: inferred by curator [TRRUST]; PMID 18384744, 29087512
- Cd40: chromatin immunoprecipitation assay, inferred by curator [GTRD, TRRUST]; PMID 20006573, 29087512, 27924024, 11544320
- Cd7: inferred by curator [TRRUST]; PMID 29087512, 18355446
- Cd80: inferred by curator [TRRUST]; PMID 29087512, 11359799, 11544320
- Cd86: inferred by curator [TRRUST]; PMID 29087512, 11544320
- Cdh1: inferred by curator [TRRUST]; PMID 29087512, 20683022
- Cdk4: inferred by curator [TRRUST]; PMID 15699216, 29087512
- Cdkn1a: inferred by curator [TRRUST]; PMID 29087512, 23037503
- Cebpa: chromatin immunoprecipitation assay, inferred by curator [GTRD, TRRUST]; PMID 19380823, 29087512, 27924024
- Cebpb: inferred by curator [TRRUST]; PMID 9212164, 29087512
- Ces2c: inferred by curator [TRED]; PMID 17202159
- Cfb: inferred by curator [TRRUST]; PMID 29087512, 12193734; inferred by curator [TRED]; PMID 17202159
- Cflar (CASP8 and FADD-like apoptosis regulator): inferred by curator [TRRUST]; PMID 29087512, 19343319
- Chat (choline O-acetyltransferase): inferred by curator [TRED]; PMID 17202159
- Col1a1: inferred by curator [TRRUST]; PMID 29087512, 10541434
- Cpap: inferred by curator [TRRUST]; PMID 21255844, 29087512
- Csf1: chromatin immunoprecipitation assay, inferred by curator [GTRD, TRED, TRRUST]; PMID 18566389, 10919279, 27924024, 17202159, 29087512
- Csf2 (colony stimulating factor 2 (granulocyte-macrophage)): inferred by curator [ORegAnno, PAZAR, TRED, TRRUST]; PMID 26578589, 11418664, 18971253, 17202159, 29087512
- Ctnnb1: inferred by curator [TRRUST]; PMID 29087512, 11850814
- Cxadr: inferred by curator [TRRUST]; PMID 24478392, 29087512
- Cxcl1: chromatin immunoprecipitation assay, inferred by curator [GTRD, TRED, TRRUST]; PMID 16825293, 27924024, 11745457, 16000401, 17202159, 29087512
- Cxcl10: chromatin immunoprecipitation assay, inferred by curator [GTRD, TRED, TRRUST]; PMID 10756005, 17202159, 29087512, 27924024
- Cxcl13: inferred by curator [TRRUST]; PMID 29087512, 19807029
- Cxcl15: inferred by curator [TRRUST]; PMID 12600878, 29087512, 12218154
- Cxcl2: chromatin immunoprecipitation assay, inferred by curator [GTRD, TRED, TRRUST]; PMID 15132979, 15666090, 15845480, 27924024, 17202159, 29087512 and 1 more
- Cxcl9 (C-X-C motif chemokine ligand 9): inferred by curator [TRED]; PMID 17202159
- Cxcr5: inferred by curator [TRED]; PMID 17202159
- Cyp11a1: inferred by curator [TRRUST]; PMID 24570488, 29087512
- Dcst1: inferred by curator [TRRUST]; PMID 20515776, 29087512
- Dcst2: inferred by curator [TRRUST]; PMID 20515776, 29087512
- Dcstamp: inferred by curator [TRRUST]; PMID 17402846, 29087512
- Defb2: inferred by curator [TRRUST]; PMID 15494486, 29087512
- Dmp1: inferred by curator [TRRUST]; PMID 29087512, 17546045
- Dmtf1 (cyclin D binding myb like transcription factor 1): chromatin immunoprecipitation assay, inferred by curator [GTRD, TRRUST]; PMID 27924024, 29087512, 17546045
- Drd2: inferred by curator [TRRUST]; PMID 29087512, 17869311
- Dusp1 (dual specificity phosphatase 1): chromatin immunoprecipitation assay, inferred by curator [GTRD, TRRUST]; PMID 18508759, 29087512, 27924024
- Ebi3 (Epstein-Barr virus induced gene 3): chromatin immunoprecipitation assay, inferred by curator [GTRD, TRED, TRRUST]; PMID 17202159, 27924024, 29087512, 15728491
- Ebna1bp2: inferred by curator [TRRUST]; PMID 9464836, 29087512
- Edn1: inferred by curator [TRRUST]; PMID 23018104, 29087512
- Egfr: inferred by curator [TRRUST]; PMID 12469217, 29087512
- Egr2: inferred by curator [TRRUST]; PMID 29087512, 25553923
- Eif2ak2: inferred by curator [TRED]; PMID 17202159
- Elf3: inferred by curator [TRRUST]; PMID 29087512, 18475289
- Epas1: chromatin immunoprecipitation assay, inferred by curator [GTRD, TRRUST]; PMID 29087512, 20495570, 27924024
- Fas: chromatin immunoprecipitation assay, inferred by curator [GTRD, TRED, TRRUST]; PMID 12707336, 15619676, 15601669, 16631160, 16940415, 19628709 and 4 more
- Fasl: inferred by curator [TRED, TRRUST]; PMID 11745351, 17202159, 29087512
- Fbp1: inferred by curator [TRRUST]; PMID 19881551, 29087512
- Fn1: inferred by curator [TRRUST]; PMID 29087512, 22223884
- Folr1: inferred by curator [TRRUST]; PMID 19881551, 29087512
- Fos: chromatin immunoprecipitation assay, inferred by curator [GTRD, TRRUST]; PMID 29087512, 19026727, 27924024
- Foxp3 (forkhead box P3): inferred by curator [TRRUST]; PMID 29087512, 19701891
- Fth1 (ferritin heavy polypeptide 1): inferred by curator [TRRUST]; PMID 29087512, 19258503
- Gad1: inferred by curator [TRED]; PMID 17202159
- Gadd45b: chromatin immunoprecipitation assay, inferred by curator [GTRD, TRRUST]; PMID 29087512, 27924024, 18576389
- Gclm: chromatin immunoprecipitation assay, inferred by curator [GTRD, TRRUST]; PMID 20159942, 29087512, 27924024
- Gdnf: inferred by curator [TRED]; PMID 17202159
- Glrx: inferred by curator [TRRUST]; PMID 29087512, 21762778
- Hamp: inferred by curator [TRRUST]; PMID 29087512, 25232250
- Hes1: inferred by curator [TRRUST]; PMID 20515776, 29087512
- Hmgcr: inferred by curator [TRRUST]; PMID 19095962, 29087512
- Hmox1: inferred by curator [TRRUST]; PMID 29087512, 19752329
- Hsd11b2: inferred by curator [TRRUST]; PMID 15659537, 29087512
- Icam1: inferred by curator [TRED]; PMID 17202159
- Ifnb1: inferred by curator [TRED, TRRUST]; PMID 17202159, 29087512, 11090154, 22427889
- Ifng: inferred by curator [TRRUST]; PMID 24415943, 29087512, 8982782, 16481345
- Ifngr2: chromatin immunoprecipitation assay, inferred by curator [GTRD, TRED]; PMID 27924024, 17202159
- Igf2bp2: inferred by curator [TRRUST]; PMID 17426251, 29087512
- Igk: inferred by curator [TRRUST]; PMID 29087512, 19710460, 9738466; inferred by curator [TRRUST]; PMID 29087512, 19710460, 9738466
- Igkv10-96: inferred by curator [TRRUST]; PMID 29087512, 19710460, 9738466
- Ikbkb: inferred by curator [TRRUST]; PMID 29087512, 19433583
- Il10: inferred by curator [TRRUST]; PMID 29087512, 18077329
- Il12a: inferred by curator [TRRUST]; PMID 15871905, 29087512, 11602633
- Il12b: inferred by curator [ORegAnno, PAZAR, TRED, TRRUST]; PMID 12077291, 15632058, 17579043, 11058167, 26578589, 22427889 and 9 more
- Il15: inferred by curator [TRED, TRRUST]; PMID 17202159, 9601937, 29087512
- Il1a: inferred by curator [TRRUST]; PMID 29087512, 11454276
- Il1b: inferred by curator [TRED, TRRUST]; PMID 19915568, 14670622, 11454276, 16867259, 16399630, 24132147 and 3 more
- Il1rn: chromatin immunoprecipitation assay, inferred by curator [GTRD, TRED]; PMID 27924024, 17202159
- Il2: inferred by curator [ORegAnno, PAZAR, TRED, TRRUST]; PMID 16611855, 16168555, 15632058, 8577772, 26578589, 9547358 and 5 more
- Il23a: inferred by curator [TRRUST]; PMID 18375954, 20228197, 17982049, 29087512, 17182554
- Il2ra: inferred by curator [TRED, TRRUST]; PMID 8029023, 2497520, 9115639, 17202159, 29087512
- Il4 (interleukin 4): inferred by curator [TRED, TRRUST]; PMID 17202159, 19915002, 29087512, 15938622
- Il5: inferred by curator [TRED]; PMID 17202159
- Il6: inferred by curator [TRED, TRRUST]; PMID 15241416, 18996370, 12672795, 11454276, 24132147, 18490655 and 4 more
- Irak2: chromatin immunoprecipitation assay, inferred by curator [GTRD, TRED]; PMID 27924024, 17202159
- Irf4: inferred by curator [TRRUST]; PMID 16272311, 29087512
- Itgam: inferred by curator [TRRUST]; PMID 29087512, 17722035
- Junb: chromatin immunoprecipitation assay, inferred by curator [GTRD, TRRUST]; PMID 29087512, 27924024, 17255940
- Kcnd2: inferred by curator [TRRUST]; PMID 29087512, 23573265
- Kcnip2: inferred by curator [TRRUST]; PMID 29087512, 23573265
- Kdm2a: inferred by curator [TRRUST]; PMID 20080798, 29087512
- Kdr: inferred by curator [TRED]; PMID 17202159; inferred by curator [TRRUST]; PMID 29087512, 16872509
- Klf5: inferred by curator [TRRUST]; PMID 16102021, 29087512
- Lcn2: inferred by curator [TRRUST]; PMID 16322095, 29087512
- Lef1: inferred by curator [TRRUST]; PMID 29087512, 17445771
- Lif (leukemia inhibitory factor): inferred by curator [TRRUST]; PMID 29087512, 15358109
- Ltc4s: inferred by curator [TRRUST]; PMID 29087512, 16980379
- Madcam1: inferred by curator [TRED]; PMID 17202159
- Mapk14: inferred by curator [TRRUST]; PMID 19273233, 29087512
- Mbp (myelin basic protein): inferred by curator [TRRUST]; PMID 12175864, 29087512
- Mmp14: inferred by curator [TRRUST]; PMID 29087512, 21627988
- Mmp2: chromatin immunoprecipitation assay, inferred by curator [GTRD, TRED, TRRUST]; PMID 17202159, 19770485, 29087512, 27924024
- Mmp3: inferred by curator [TRRUST]; PMID 29087512, 20360864
- Mmp9: chromatin immunoprecipitation assay, inferred by curator [GTRD, TRED, TRRUST]; PMID 20515776, 8226872, 19631264, 13679081, 16816114, 24825862 and 11 more
- Mogs: inferred by curator [TRED]; PMID 17202159
- Msx1: inferred by curator [TRRUST]; PMID 29087512, 11518509
- mt-Co2: chromatin immunoprecipitation assay, inferred by curator [GTRD, TRRUST]; PMID 29087512, 27924024, 16055227
- Myb: inferred by curator [TRED, TRRUST]; PMID 9362453, 17202159, 10602492, 29087512
- Myc: inferred by curator [TRED, TRRUST]; PMID 10931834, 12471115, 12783888, 10727020, 1515224, 15345217 and 3 more
- Myoz2: inferred by curator [TRRUST]; PMID 29087512, 17341303
- Nanos2: inferred by curator [TRRUST]; PMID 7537042, 12595462, 12417260, 16902858, 23831355, 15901350 and 54 more
- Nanos3: inferred by curator [TRRUST]; PMID 10393859, 29087512
- Nfe2l1: chromatin immunoprecipitation assay, inferred by curator [GTRD, TRRUST]; PMID 20587593, 29087512, 27924024
- Nfkb1 (nuclear factor of kappa light polypeptide gene enhancer in B cells 1, p105): chromatin immunoprecipitation assay, inferred by curator [GTRD, TRRUST]; PMID 29087512, 27924024, 1740105
- Nfkbia (nuclear factor of kappa light polypeptide gene enhancer in B cells inhibitor, alpha): chromatin immunoprecipitation assay, inferred by curator [GTRD, TRRUST]; PMID 29087512, 27924024, 12545162
- Nfkbiz: chromatin immunoprecipitation assay, inferred by curator [GTRD, TRRUST]; PMID 12831461, 15527973, 27924024, 15522867, 29087512
- Ngb (neuroglobin): inferred by curator [TRRUST]; PMID 29087512, 22239089
- Nol3: inferred by curator [TRED]; PMID 17202159
- Nos2 (nitric oxide synthase 2, inducible): chromatin immunoprecipitation assay, inferred by curator [GTRD, TRED, TRRUST]; PMID 7537042, 12595462, 12417260, 16902858, 23831355, 15901350 and 56 more
- Nos3 (nitric oxide synthase 3, endothelial cell): inferred by curator [TRRUST]; PMID 10393859, 29087512
- Nqo1: inferred by curator [TRRUST]; PMID 18752316, 29087512
- Nr4a3: inferred by curator [TRRUST]; PMID 29087512, 19843184
- Nrf1: chromatin immunoprecipitation assay, inferred by curator [GTRD, TRRUST]; PMID 20587593, 29087512, 27924024
- Ntn1: chromatin immunoprecipitation assay, inferred by curator [GTRD, TRRUST]; PMID 27924024, 29087512, 18692059
- Nudt1: chromatin immunoprecipitation assay, inferred by curator [GTRD, TRED, TRRUST]; PMID 17202159, 29087512, 27924024, 11314867
- Oprd1 (opioid receptor, delta 1): inferred by curator [TRED]; PMID 17202159
- Pax8: inferred by curator [TRED]; PMID 17202159
- Pck1: inferred by curator [TRRUST]; PMID 21406501, 29087512
- Pdk4: inferred by curator [TRRUST]; PMID 21625432, 29087512
- Per1: inferred by curator [TRRUST]; PMID 29087512, 22823397
- Per2: inferred by curator [TRRUST]; PMID 29087512, 22823397
- Phex: inferred by curator [TRRUST]; PMID 29087512, 20817730
- Pirb: inferred by curator [TRRUST]; PMID 29087512, 16407283
- Pla2g4a: inferred by curator [TRRUST]; PMID 21702012, 29087512
- Plau: chromatin immunoprecipitation assay, inferred by curator [GTRD, TRED]; PMID 27924024, 17202159
- Plaur (plasminogen activator, urokinase receptor): inferred by curator [TRRUST]; PMID 15381392, 29087512
- Plin2: inferred by curator [TRRUST]; PMID 29087512, 18854426
- Pmaip1: inferred by curator [TRRUST]; PMID 20195489, 29087512
- Ppara: inferred by curator [TRRUST]; PMID 10601241, 29087512, 20054868
- Ppargc1a: inferred by curator [TRRUST]; PMID 17003343, 29087512
- Ppm1d: inferred by curator [TRRUST]; PMID 20007970, 29087512
- Ppp1r13l: inferred by curator [TRRUST]; PMID 20600029, 29087512
- Ppp1r14a: inferred by curator [TRRUST]; PMID 25031021, 29087512
- Prodh: inferred by curator [TRRUST]; PMID 17641041, 29087512
- Psme2: chromatin immunoprecipitation assay, inferred by curator [GTRD, TRRUST]; PMID 15944286, 29087512, 27924024
- Pten (phosphatase and tensin homolog): inferred by curator [TRRUST]; PMID 29087512, 14729949
- Ptger2: inferred by curator [TRED]; PMID 17202159
- Ptges: chromatin immunoprecipitation assay, inferred by curator [GTRD, TRRUST]; PMID 20546888, 29087512, 27924024
- Ptgs1: inferred by curator [TRED, TRRUST]; PMID 17202159, 9561442, 29087512
- Ptgs2: inferred by curator [TRED, TRRUST]; PMID 17098744, 15901350, 12695520, 23813870, 17202159, 9561442 and 17 more
- Ptpn4 (protein tyrosine phosphatase, non-receptor type 4): inferred by curator [TRRUST]; PMID 29087512, 10338504
- Rdh16: inferred by curator [TRED]; PMID 17202159
- Rel: inferred by curator [TRRUST]; PMID 17892401, 29087512, 8241021, 9079634; chromatin immunoprecipitation assay, inferred by curator [GTRD, TRED]; PMID 27924024, 17202159
- Relb: chromatin immunoprecipitation assay, inferred by curator [GTRD, TRED, TRRUST]; PMID 17446175, 16357145, 27924024, 17369819, 17202159, 29087512
- Ripk2: chromatin immunoprecipitation assay, inferred by curator [GTRD, TRRUST]; PMID 19693652, 29087512, 27924024
- Sdc4: chromatin immunoprecipitation assay, inferred by curator [GTRD, TRED]; PMID 27924024, 17202159
- Sele (selectin, endothelial cell): inferred by curator [TRRUST]; PMID 17371946, 29087512
- Selenop: inferred by curator [TRRUST]; PMID 29087512, 9545354, 11457873
- Selp: inferred by curator [TRRUST]; PMID 29087512, 9545354, 11457873
- Sh2d3c (SH2 domain containing 3C): inferred by curator [TRED]; PMID 17202159
- Shh: inferred by curator [TRRUST]; PMID 29087512, 18772349
- Slc1a2: chromatin immunoprecipitation assay, inferred by curator [GTRD, TRRUST]; PMID 24277080, 29087512, 27924024, 21697367
- Slc2a1: inferred by curator [TRRUST]; PMID 18249093, 29087512
- Slc2a4: inferred by curator [TRRUST]; PMID 23462193, 29087512
- Sod2: inferred by curator [TRRUST]; PMID 11880364, 29087512
- Sox9: inferred by curator [TRRUST]; PMID 10652367, 29087512
- Src (src proto-oncogene, non-receptor tyrosine kinase): inferred by curator [TRRUST]; PMID 15541355, 29087512
- Stat1 (signal transducer and activator of transcription 1): inferred by curator [TRRUST]; PMID 29087512, 21217011
- Stk39: inferred by curator [TRRUST]; PMID 19343169, 29087512, 18787102
- Tal1: inferred by curator [TRED]; PMID 17202159
- Tapbp: inferred by curator [TRED, TRRUST]; PMID 17202159, 29087512, 12942211
- Tbxa2r: inferred by curator [TRED]; PMID 17202159
- Tec: inferred by curator [TRRUST]; PMID 29087512, 19843184
- Tert: inferred by curator [TRED, TRRUST]; PMID 17202159, 29087512, 10970902
- Tgfb1: chromatin immunoprecipitation assay, inferred by curator [GTRD, TRRUST]; PMID 29087512, 19657147, 27924024
- Thrb: inferred by curator [TRRUST]; PMID 29087512, 20018842
- Timp3 (tissue inhibitor of metalloproteinase 3): inferred by curator [TRRUST]; PMID 7642607, 29087512
- Tlr2: inferred by curator [TRED, TRRUST]; PMID 17202159, 11254708, 29087512, 11739511
- Tlr4: inferred by curator [TRRUST]; PMID 10102579, 29087512, 11544529
- Tnf: inferred by curator [TRED, TRRUST]; PMID 8622636, 8805669, 15901350, 11739517, 9270030, 17202159 and 26 more
- Tnfaip3: chromatin immunoprecipitation assay, inferred by curator [GTRD, TRRUST]; PMID 11880364, 19343319, 16936197, 27924024, 29087512
- Tnfrsf25: inferred by curator [TRRUST]; PMID 15242537, 29087512; inferred by curator [TRRUST]; PMID 15242537, 29087512
- Tnfrsf4: inferred by curator [TRRUST]; PMID 17641042, 29087512
- Tnfsf13b: chromatin immunoprecipitation assay, inferred by curator [GTRD, TRRUST]; PMID 17869641, 29087512, 27924024
- Tnfsf15: inferred by curator [TRED, TRRUST]; PMID 17202159, 15702971, 29087512
- Trem1: inferred by curator [TRRUST]; PMID 29087512, 21683719
- Trgc1: inferred by curator [TRRUST]; PMID 29087512, 8756615
- Trim63: inferred by curator [TRRUST]; PMID 23251550, 29087512
- Trp53: chromatin immunoprecipitation assay, inferred by curator [GTRD, TRRUST]; PMID 15044535, 10348347, 27924024, 17898080, 29087512
- Twist1 (twist basic helix-loop-helix transcription factor 1): inferred by curator [TRRUST]; PMID 25368381, 29087512
- Ube2h: chromatin immunoprecipitation assay, inferred by curator [GTRD, TRED, TRRUST]; PMID 17202159, 12773487, 29087512, 27924024
- Ugcg: chromatin immunoprecipitation assay, inferred by curator [GTRD, TRED]; PMID 27924024, 17202159
- Upp1 (uridine phosphorylase 1): chromatin immunoprecipitation assay, inferred by curator [GTRD, TRRUST]; PMID 27924024, 29087512, 20544543, 16397116
- Vcam1: inferred by curator [TRRUST]; PMID 18025230, 12604365, 20966071, 29087512, 17993261
- Vegfa: inferred by curator [TRED, TRRUST]; PMID 17202159, 16512910, 29087512
- Vegfc: inferred by curator [TRED, TRRUST]; PMID 17202159, 17997858, 29087512
- Wap (whey acidic protein): inferred by curator [TRRUST]; PMID 14976147, 29087512
- Wt1: inferred by curator [TRED]; PMID 17202159; inferred by curator [TRRUST]; PMID 11243407, 29087512, 9572484
- Xiap: chromatin immunoprecipitation assay, inferred by curator [GTRD, TRRUST]; PMID 16157589, 29087512, 27924024, 18761050
- Yy1: chromatin immunoprecipitation assay, inferred by curator [GTRD, TRRUST]; PMID 17438126, 29087512, 27924024
- Zfp354c: inferred by curator [TRED]; PMID 17202159
